# Glycolysis and Gluconeogenesis WP1356

Organism: Danio rerio
Source: FishEnrichr library WikiPathways 2018
Set type: genes taking part in a curated pathway

Genes (46):
- aldob (aldolase, fructose-bisphosphate B)
- aldoca (aldolase, fructose-bisphosphate C, a)
- aldocb (aldolase, fructose-bisphosphate C, b)
- dlat (dihydrolipoamide S-acetyltransferase (E2 component of pyruvate dehydrogenase complex))
- dldh (dihydrolipoamide dehydrogenase)
- eno1a (enolase 1a, (alpha))
- eno2 (enolase 2)
- eno3 (enolase 3, (beta, muscle))
- fbp1a (fructose-bisphosphatase 1a)
- fbp1b (fructose-bisphosphatase 1b)
- fbp2 (fructose-bisphosphatase 2)
- g6pc1a.1 (glucose-6-phosphatase catalytic subunit 1a, tandem duplicate 1)
- gapdh (glyceraldehyde-3-phosphate dehydrogenase)
- gapdhs (glyceraldehyde-3-phosphate dehydrogenase, spermatogenic)
- gck (glucokinase (hexokinase 4))
- got1 (glutamic-oxaloacetic transaminase 1, soluble)
- got2a (glutamic-oxaloacetic transaminase 2a, mitochondrial)
- got2b (glutamic-oxaloacetic transaminase 2b, mitochondrial)
- gpia (glucose-6-phosphate isomerase a)
- gpib (glucose-6-phosphate isomerase b)
- hk1 (hexokinase 1)
- hk2 (hexokinase 2)
- ldha (lactate dehydrogenase A4)
- ldhba (lactate dehydrogenase Ba)
- mdh1ab (malate dehydrogenase 1Ab, NAD (soluble))
- mdh2 (malate dehydrogenase 2, NAD (mitochondrial))
- pck1 (phosphoenolpyruvate carboxykinase 1 (soluble))
- pcxb (pyruvate carboxylase b)
- pdha1a (pyruvate dehydrogenase E1 subunit alpha 1a)
- pdha1b (pyruvate dehydrogenase E1 subunit alpha 1b)
- pdhb (pyruvate dehydrogenase E1 subunit beta)
- pdhx (pyruvate dehydrogenase complex component X)
- pdk1 (pyruvate dehydrogenase kinase, isozyme 1)
- pfkla (phosphofructokinase, liver a)
- pfkma (phosphofructokinase, muscle a)
- pfkmb (phosphofructokinase, muscle b)
- pfkpa (phosphofructokinase, platelet a)
- pfkpb (phosphofructokinase, platelet b)
- pgam1a (phosphoglycerate mutase 1a)
- pgam1b (phosphoglycerate mutase 1b)
- pgam2 (phosphoglycerate mutase 2 (muscle))
- pgk1 (phosphoglycerate kinase 1)
- phkg1a (phosphorylase kinase, gamma 1a (muscle))
- pkma (pyruvate kinase M1/2a)
- pkmb (pyruvate kinase M1/2b)
- tpi1b (triosephosphate isomerase 1b)
